# CDP-diacylglycerol metabolic process

Organism: Rattus norvegicus
Source: Gene Ontology annotations
Aspect: biological process
Evidence codes: IDA direct assay

The chemical reactions and pathways involving CDP-diacylglycerol, CDP-1,2-diacylglycerol, a substance composed of diacylglycerol in glycosidic linkage with cytidine diphosphate. It is a common intermediate in phospholipid biosynthesis.

Genes annotated directly (1):
- Cdipt (CDP-diacylglycerol--inositol 3-phosphatidyltransferase): involved in, IDA PMID:7998949

Further genes annotated to more specific terms (7):
- Agpat4 (1-acylglycerol-3-phosphate O-acyltransferase 4)
- Cds1 (CDP-diacylglycerol synthase 1)
- Cds2 (CDP-diacylglycerol synthase 2)
- Gpam (glycerol-3-phosphate acyltransferase, mitochondrial)
- Gpat2 (glycerol-3-phosphate acyltransferase 2, mitochondrial)
- Gpat3 (glycerol-3-phosphate acyltransferase 3)
- Tamm41 (TAM41 mitochondrial translocator assembly and maintenance homolog)

Identifier: GO:0046341
Synonyms: CDP-diacylglycerol metabolism
Parent terms: is a glycerophospholipid metabolic process
Child terms with annotated genes: CDP-diacylglycerol biosynthetic process (7)
